Organism: Macaca mulatta
Source: Gene Ontology annotations
Aspect: molecular function
Evidence codes: IEA electronic annotation

Genes annotated directly (2):
- FABP3: enables, IEA
- SCP2 (sterol carrier protein 2): enables, IEA

GO term: oleic acid binding
Binding to oleic acid, the 18-carbon monounsaturated fatty acid (9Z)-octadec-9-enoic acid.
Identifier: GO:0070538
Parent terms: is a long-chain fatty acid binding
